Organism: Homo sapiens
Source: Orphanet rare diseases and associated genes

Associated genes (1):
- MBTPS2 (membrane bound transcription factor peptidase, site 2): disease-causing germline mutation(s), PMID:21600032

Disease: Ichthyosis follicularis-alopecia-photophobia syndrome
A rare genetic disorder characterized by the triad of ichthyosis follicularis, alopecia, and photophobia from birth.
Identifier: ORPHA:2273
Parent terms: is a Rare developmental defect with skin/mucosae involvement; is a X-linked ichthyosis syndrome; is a Genetic alopecia; is a Alopecia
